Organism: Caenorhabditis elegans
Source: WormEnrichr library GO Molecular Function 2018
Set type: genes annotated to a Gene Ontology molecular function

Genes (12):
gna-2, nath-10, D2023.4, atat-2, R13D11.4, anat-1, mec-17, F54E7.9, gna-1, T10B5.4, cbp-1, F40F4.7

Set: N-acetyltransferase activity (GO:0008080)
